GOBP_REGULATION_OF_COMPLEMENT_ACTIVATION
Homo sapiens, MSigDB 2026.2.Hs, GO biological process

regulation of complement activation

Exact source: GO:0030449

Members (28):
A2M, MIR520B, CFHR5, CFHR2, C3, PHB1, CD59, CR2, MASP1, CD5L, VSIG4, CFH, CLU, CR1, SUSD4, CFP, CD55, IL1B, C1QBP, C4BPA, MIR520E, CD46, CFI, CR1L, CFHR1,
TREM2, C4BPB, SERPING1
